# AACCUGG

Organism: Sus scrofa
Source: miEAA, miRBase Seed family mature

microRNAs (2):
ssc-miR-490, ssc-miR-490-3p
